miR-219-5p
Drosophila melanogaster, TargetScan Fly 7.2

Method: predicted from conserved seed matches in 3' UTRs; 8mer sites are usually the strongest, then 7mer-m8 and 7mer-A1

Predicted targets whose best site is 7mer-a1 (147):
5-HT2A, 5-HT7, Ac13E, AdipoR, aqz, Art4, Asph, axed, BBIP1, beat-Vc, beat-VII, brp, C3G, CanA-14F, caps, cert, CG11279, CG11357, CG12025, CG12111, CG12502, CG13300, CG14441, CG14535, CG14669,
CG14762, CG15715, CG2082, CG3009, CG30122, CG32017, CG32206, CG32219, CG34190, CG34353, CG34384, CG3842, CG42268, CG42307, CG42322, CG43187, CG44434, CG45075, CG46320, CG4911, CG5966, CG6293, CG7565, CG7656, CG9368,
CG9839, CG9849, Cip4, Corin, Cow, cpo, cpx, Cralbp, Csk, Ddr, Dg, Dop1R2, Dtd, Dys, Eip78C, Esyt2, Etf-QO, exp, fkh, Fmr1, fne, fra, GABA-B-R3, Gad1, Gfrl,
GluClalpha, Glut4EF, hbt, heca, heph, hob, Imp, jeb, kairos, Kr-h2, l(1)G0469, Lam, lap, Lar, Liprin-alpha, loaf, lute, Msh6, mthl14, mus312, nAChRalpha5, Nasp, nej, Nrx-1, olf413,
orb, Pdcd4, Pex11c, phtf, Pka-C1, Pka-R2, Pkd2, pre-mod(mdg4)-AD, pre-mod(mdg4)-AE, pre-mod(mdg4)-N, pre-mod(mdg4)-O, pre-mod(mdg4)-T, pre-mod(mdg4)-V, pre-mod(mdg4)-W, pre-mod(mdg4)-Y, Prestin, pxb, Rab26, RalGPS, Rbp, Reps, Rh7, RNaseX25, rogdi, sff,
slo, Snoo, Spec2, ss, Syt1, TAF1B, Tango9, tbc, Tbcb, Tl, tnc, Toll-6, TP53INP, Tpl94D, Trf2, trv, Tsp97E, unc-13-4A, vimar, witty, ytr, zld

Predicted targets whose best site is 7mer-m8 (50):
- CG32369 (uncharacterized protein)
- Cda4 (Chitin deacetylase-like 4)
- CG2901 (uncharacterized protein)
- CG17290 (uncharacterized protein)
- eag (ether a go-go)
- Syt12 (Synaptotagmin 12)
- Ack-like (Activated Cdc42 kinase-like)
- Slob (Slowpoke binding protein)
- Octbeta1R (Octopamine beta1 receptor)
- pHCl-1 (pH-sensitive chloride channel 1)
- CG5608 (uncharacterized protein)
- Atg18a (Autophagy-related 18a)
- Ca-alpha1T (Ca[2+]-channel protein alpha[[1]] subunit T)
- Root (Rootletin)
- Epac (Exchange protein directly activated by cAMP)
- Tasp1 (Taspase 1)
- Kul (Kuzbanian-like)
- cindr (CIN85 and CD2AP related)
- CG16779 (uncharacterized protein)
- jdp (jdp)
- mRpS18C (mitochondrial ribosomal protein S18C)
- rdgA (retinal degeneration A)
- CG44290 (uncharacterized protein)
- Octbeta2R (Octopamine beta2 receptor)
- Pde8 (Phosphodiesterase 8)
- Lst8 (Lst8)
- Elk (Eag-like K[+] channel)
- LRR (Leucine-rich repeat)
- Eip93F (Ecdysone-induced protein 93F)
- CG12851 (uncharacterized protein)
- CG42750 (uncharacterized protein)
- Socs36E (Suppressor of cytokine signaling at 36E)
- Pkc53E (Protein C kinase 53E)
- BomBc3 (Bomanin Bicipital 3)
- 5-HT1B (5-hydroxytryptamine (serotonin) receptor 1B)
- laza (lazaro)
- LTV1 (LTV1 ribosome biogenesis factor)
- CG4168 (uncharacterized protein)
- CG34357 (uncharacterized protein)
- para (paralytic)
- CHES-1-like (Checkpoint suppressor 1-like)
- CG46307 (uncharacterized protein)
- Dgp-1 (Dgp-1)
- Octbeta3R (Octopamine beta3 receptor)
- roq (roquin)
- gprs (gprs)
- nuf (nuclear fallout)
- CG42724 (uncharacterized protein)
- ATP8B (ATPase 8B)
- CG16711 (uncharacterized protein)

Predicted targets whose best site is 8mer (33):
Ac3, NaCP60E, bma, Sema2b, Moe, CG15465, CG46311, FLASH, Con, CG12768, CG30116, CG1208, CG46244, aop, CG46316, Inx2, CG5890, CG11000, Myo95E, CG31523, eIF3d2, alpha-Est10, CG2698, nAChRalpha1, Tpst,
Grip84, CG33096, Frq2, Plc21C, CG32576, Dscam2, CG7606, CG2217
